Gene set: GANCICLOVIR
Species: Homo sapiens
Database: Harmonizome dataset DGIdb Drug Targets 2026
Description: An oxopurine that is guanine substituted by a [(1,3-dihydroxypropan-2-yl)oxy]methyl group at position 9. Ganciclovir is an antiviral drug used to treat or prevent AIDS-related cytomegalovirus infections. (Chemical Entities of Biological Interest Ontology, CHEBI_465284)
Link: https://dgidb.org/results?searchType=drug&searchTerms=GANCICLOVIR
Set type: drug
Association: protein-drug associations by data aggregation and curation
Measurement: association by data aggregation

Genes (8):
- ELK1 (ETS transcription factor ELK1)
- GRM1 (glutamate metabotropic receptor 1)
- SST (somatostatin)
- IFNG (interferon gamma)
- ABCC4 (ATP binding cassette subfamily C member 4 (PEL blood group))
- APOE (apolipoprotein E)
- GRM5 (glutamate metabotropic receptor 5)
- ERBB2 (erb-b2 receptor tyrosine kinase 2)
